# adult pineal parenchymal tumor

Organism: Rattus norvegicus
Source: Rat Genome Database disease ontology annotations
Evidence codes: ISO sequence orthology

Genes annotated directly (1):
- Mki67 (marker of proliferation Ki-67): severity, ISO PMID:21696422

Identifier: DOID:5031
Synonyms: adult pineal parenchymal neoplasm
Parent terms: is a pineal gland cancer
